Organism: Mus musculus
Source: PathWhiz, Enrichment Map gene sets
Note: members projected from human orthologs

Genes (9):
- Atp1a1 (ATPase, Na+/K+ transporting, alpha 1 polypeptide)
- Atp1b3 (ATPase, Na+/K+ transporting, beta 3 polypeptide)
- Atp1b2 (ATPase, Na+/K+ transporting, beta 2 polypeptide)
- Atp1b1 (ATPase, Na+/K+ transporting, beta 1 polypeptide)
- Slc5a1 (solute carrier family 5 (sodium/glucose cotransporter), member 1)
- Atp1a3 (ATPase, Na+/K+ transporting, alpha 3 polypeptide)
- Atp1a2 (ATPase, Na+/K+ transporting, alpha 2 polypeptide)
- Lct (lactase)
- Slc2a2 (solute carrier family 2 (facilitated glucose transporter), member 2)

Pathway: Lactose Intolerance
Identifier: PW000206
